Organism: Homo sapiens
Source: miEAA, GO Annotations indirect mature

microRNAs (116):
- hsa-miR-421
- hsa-miR-4529-5p
- hsa-miR-4266
- hsa-miR-8076
- hsa-miR-651-5p
- hsa-miR-4484
- hsa-miR-6754-3p
- hsa-miR-3671
- hsa-miR-1236-3p
- hsa-miR-4753-3p
- hsa-miR-375-3p
- hsa-miR-17-5p
- hsa-miR-524-5p
- hsa-miR-5011-5p
- hsa-miR-586
- hsa-miR-6891-5p
- hsa-miR-6504-3p
- hsa-miR-31-5p
- hsa-miR-4324
- hsa-miR-21-5p
- hsa-miR-92b-3p
- hsa-miR-607
- hsa-miR-27a-3p
- hsa-miR-24-3p
- hsa-miR-3173-3p
- hsa-miR-3187-3p
- hsa-miR-25-3p
- hsa-miR-6778-3p
- hsa-miR-6888-5p
- hsa-miR-4284
- hsa-miR-4428
- hsa-miR-125b-5p
- hsa-miR-4485-5p
- hsa-miR-7151-3p
- hsa-miR-320a-3p
- hsa-miR-8053
- hsa-miR-497-3p
- hsa-miR-20a-5p
- hsa-miR-218-5p
- hsa-miR-4450
- hsa-miR-646
- hsa-miR-498-5p
- hsa-miR-15b-5p
- hsa-miR-3118
- hsa-miR-16-5p
- hsa-miR-6833-3p
- hsa-miR-4279
- hsa-miR-6820-3p
- hsa-miR-99b-3p
- hsa-miR-126-3p
- hsa-miR-6764-5p
- hsa-miR-182-5p
- hsa-miR-4696
- hsa-miR-1-3p
- hsa-miR-1281
- hsa-miR-4486
- hsa-miR-598-3p
- hsa-miR-92a-3p
- hsa-miR-93-5p
- hsa-miR-1915-3p
- hsa-miR-4779
- hsa-miR-4695-5p
- hsa-miR-93-3p
- hsa-miR-4722-3p
- hsa-miR-98-5p
- hsa-miR-6727-3p
- hsa-miR-5197-3p
- hsa-miR-3613-3p
- hsa-miR-4264
- hsa-miR-149-5p
- hsa-miR-520d-5p
- hsa-miR-27b-3p
- hsa-miR-383-3p
- hsa-miR-6809-5p
- hsa-miR-192-5p
- hsa-miR-144-3p
- hsa-miR-1976
- hsa-miR-544b
- hsa-miR-4438
- hsa-miR-296-3p
- hsa-miR-5693
- hsa-miR-4709-5p
- hsa-miR-193b-3p
- hsa-miR-622
- hsa-miR-2115-3p
- hsa-miR-6840-3p
- hsa-miR-3164
- hsa-miR-3160-5p
- hsa-miR-125a-5p
- hsa-miR-23b-3p
- hsa-miR-8087
- hsa-miR-4726-3p
- hsa-miR-16-1-3p
- hsa-miR-190a-3p
- hsa-miR-676-5p
- hsa-miR-1200
- hsa-miR-215-5p
- hsa-miR-3529-3p
- hsa-miR-625-5p
- hsa-miR-6837-3p
- hsa-miR-6515-3p
- hsa-miR-5186
- hsa-miR-197-3p
- hsa-miR-22-3p
- hsa-miR-4521
- hsa-miR-26b-5p
- hsa-miR-134-5p
- hsa-miR-15a-5p
- hsa-miR-4468
- hsa-miR-3121-3p
- hsa-miR-7977
- hsa-miR-3178
- hsa-miR-412-3p
- hsa-miR-6809-3p
- hsa-miR-6747-3p
- hsa-miR-4768-5p

microRNA set: regulation of centriole replication (GO:0046599)
